increased urination frequency
Mus musculus, Mouse Genome Informatics, Mammalian Phenotype annotations of single-gene genotypes

increased frequency of urination episodes; urination at short frequent intervals occurs without an increase in daily volume of urinary output and may be caused by reduced bladder capacity or urinary tract infection

Identifier: MP:0011535
Synonyms: decreased urine voiding intervals; frequent urination; increased number of micturition episodes; increased urinary frequency; pollachiuria; pollacisuria
Parent terms: is a abnormal urination pattern

Genes whose perturbation gives this phenotype (5):
- Upk3a (uroplakin 3A): Upk3a<tm1Tsun>/Upk3a<tm1Tsun> PMID:11085999
- Zscan10 (zinc finger and SCAN domain containing 10): Zscan10<Gt(285B6)1.1Cmhd>/Zscan10<Gt(285B6)1.1Cmhd> PMID:25111779
- Hpse2 (heparanase 2): Hpse2<Gt(OST411605)Lex>/Hpse2<Gt(OST411605)Lex> PMID:25510506
- Kcnma1 (potassium large conductance calcium-activated channel, subfamily M, alpha member 1): Kcnma1<tm1Ruth>/Kcnma1<tm1Ruth> PMID:19220851; Kcnma1<tm1Rwa>/Kcnma1<tm1Rwa> PMID:15184377
- p23-ST1: p23-ST1/p23-ST1 PMID:19924295
